# dapk

Organism: Homo sapiens
Source: Harmonizome dataset GeneRIF Biological Term Annotations
Set type: biological term
Association: gene-biological term associations from literature-supported statements describing functions of genes
Measurement: association by literature curation

Genes (39):
- BCL2 (BCL2 apoptosis regulator)
- BCL2L1 (BCL2 like 1)
- BECN1 (beclin 1)
- BNIP3 (BCL2 interacting protein 3)
- BRAF (B-Raf proto-oncogene, serine/threonine kinase)
- CDH1 (cadherin 1)
- CDKN2A (cyclin dependent kinase inhibitor 2A)
- CFL1 (cofilin 1)
- CMIP (c-Maf inducing protein)
- CUL3 (cullin 3)
- DAPK1 (death associated protein kinase 1)
- DAPK2 (death associated protein kinase 2)
- GSTP1 (glutathione S-transferase pi 1)
- HRH2 (histamine receptor H2)
- HSP90AA1 (heat shock protein 90 alpha family class A member 1)
- KLHL20 (kelch like family member 20)
- LIMK1 (LIM domain kinase 1)
- MAPK14 (mitogen-activated protein kinase 14)
- MAPK8 (mitogen-activated protein kinase 8)
- MGMT (O-6-methylguanine-DNA methyltransferase)
- MIB1 (MIB E3 ubiquitin protein ligase 1)
- NEO1 (neogenin 1)
- PKM (pyruvate kinase M1/2)
- PPP2CA (protein phosphatase 2 catalytic subunit alpha)
- PRKD1 (protein kinase D1)
- PTPRF (protein tyrosine phosphatase receptor type F)
- RARB (retinoic acid receptor beta)
- RASSF1 (Ras association domain family member 1)
- RBX1 (ring-box 1)
- RPS6KA1 (ribosomal protein S6 kinase A1)
- RUNX3 (RUNX family transcription factor 3)
- SLC5A8 (solute carrier family 5 member 8)
- SRC (SRC proto-oncogene, non-receptor tyrosine kinase)
- STAT3 (signal transducer and activator of transcription 3)
- STUB1 (STIP1 homology and U-box containing protein 1)
- TERT (telomerase reverse transcriptase)
- TIMP3 (TIMP metallopeptidase inhibitor 3)
- TSC2 (TSC complex subunit 2)
- UNC5B (unc-5 netrin receptor B)
